microRNA set: GO0033558 protein deacetylase activity
Species: Mus musculus
Database: miEAA, miRWalk GO mature

microRNAs (15):
mmu-mir-10a, mmu-miR-10a-5p, mmu-miR-133a-3p, mmu-miR-140-5p, mmu-miR-195a-5p, mmu-miR-199a-5p, mmu-miR-1a-3p, mmu-miR-206-3p, mmu-miR-29b-3p, mmu-miR-340-5p, mmu-miR-34a-5p, mmu-miR-449a-5p, mmu-miR-7b-5p, mmu-miR-9-5p, mmu-miR-93-5p
